Organism: Xenopus tropicalis
Source: Alliance of Genome Resources disease annotations
Evidence codes: IEA electronic annotation

Associated genes (1):
- cryab (crystallin alpha B): implicated via orthology, IEA based on CRYAB (Hsa)

Disease: infantile-onset myofibrillar myopathy-2B
A myofibrillar myopathy that has material basis in homozygous mutation in the CRYAB gene on chromosome 11q23.
Identifier: DOID:0080309
Synonyms: alpha-b crystalin-related fatal infantile hypertonic myofibrillar myopathy; fatal infantile hypertonic myofibrillar myopathy; MFM2B; MFM, fatal infantile hypertonic, alpha-b crystallin-related
Parent terms: is a autosomal recessive disease; is a myofibrillar myopathy
